Organism: Xenopus tropicalis
Source: Gene Ontology annotations
Aspect: biological process
Evidence codes: IBA biological aspect of ancestor; IEA electronic annotation

Genes annotated directly (2):
- sez6l2 (seizure related 6 homolog like 2): acts upstream of or within, IEA | involved in, IBA
- sez6l (seizure related 6 homolog-like): acts upstream of or within, IEA | involved in, IBA

Genes annotated directly: involved in, IBA (4):
- sez6 (seizure related 6 homolog)
- palm (paralemmin)
- sybu (syntabulin)
- sell (selectin L)

GO term: synapse maturation
The process that organizes a synapse so that it attains its fully functional state. Synaptic maturation plays a critical role in the establishment of effective synaptic connections in early development.
Identifier: GO:0060074
Synonyms: synaptic maturation
Parent terms: is a developmental maturation; is a synapse organization; part of nervous system development
